# tolerance induction in gut-associated lymphoid tissue

Organism: Macaca mulatta
Source: Gene Ontology annotations
Aspect: biological process
Evidence codes: IEA electronic annotation

Tolerance induction taking place in the gut-associated lymphoid tissue (GALT).

Genes annotated directly (1):
- ZBTB46 (zinc finger and BTB domain containing 46): involved in, IEA

Identifier: GO:0002394
Synonyms: tolerance induction in GALT
Parent terms: is a immune response in gut-associated lymphoid tissue; is a tolerance induction in mucosal-associated lymphoid tissue
